Organism: Danio rerio
Source: FishEnrichr library GO Biological Process GeneRIF Predicted zscore
Set type: genes predicted for the term from their co-expression with genes already linked to it

Genes (111):
- actn2b (actinin, alpha 2b)
- adgra2 (adhesion G protein-coupled receptor A2)
- akt2 (AKT serine/threonine kinase 2)
- alcama (activated leukocyte cell adhesion molecule a)
- amotl2a (angiomotin like 2a)
- bmp10 (bone morphogenetic protein 10)
- boc (BOC cell adhesion associated, oncogene regulated)
- cav1 (caveolin 1)
- cdh2 (cadherin 2, type 1, N-cadherin (neuronal))
- cdh5 (cadherin 5)
- cdon (cell adhesion associated, oncogene regulated)
- col12a1a (collagen, type XII, alpha 1a)
- col12a1b (collagen, type XII, alpha 1b)
- col18a1a (collagen type XVIII alpha 1 chain a)
- col1a1b (collagen, type I, alpha 1b)
- creb3l2 (cAMP responsive element binding protein 3 like 2)
- ctnna1 (catenin alpha 1)
- dag1 (dystroglycan 1)
- dtnba (dystrobrevin, beta a)
- dusp6 (dual specificity phosphatase 6)
- efemp2a (EGF-like fibulin extracellular matrix protein 2a)
- ephb4a (eph receptor B4a)
- ephb4b (eph receptor B4b)
- erbb2 (erb-b2 receptor tyrosine kinase 2)
- fbn3 (fibrillin 3)
- fermt2 (FERM domain containing kindlin 2)
- fgf3 (fibroblast growth factor 3)
- fn1a (fibronectin 1a)
- foxc1a (forkhead box C1a)
- foxc1b (forkhead box C1b)
- frem1b (Fras1 related extracellular matrix 1b)
- fzd2 (frizzled class receptor 2)
- gas6 (growth arrest specific 6)
- gata4 (GATA binding protein 4)
- gata5 (GATA binding protein 5)
- gata6 (GATA binding protein 6)
- gli2a (GLI family zinc finger 2a)
- gli2b (GLI family zinc finger 2b)
- gpc4 (glypican 4)
- hmcn2 (hemicentin 2)
- hspb11 (heat shock protein, alpha-crystallin-related, b11)
- hspb7 (heat shock protein family B (small) member 7)
- hspg2 (heparan sulfate proteoglycan 2)
- igf2bp1 (insulin like growth factor 2 mRNA binding protein 1)
- inppl1a (inositol polyphosphate phosphatase like 1a)
- ism1 (isthmin 1)
- itga5 (integrin subunit alpha 5)
- jam3b (junctional adhesion molecule 3b)
- kank3 (KN motif and ankyrin repeat domains 3)
- kcnh6a (potassium voltage-gated channel subfamily H member 6a)
- krt8 (keratin 8)
- lama1 (laminin subunit alpha 1)
- lamb1a (laminin subunit beta 1a)
- lbx2 (ladybird homeobox 2)
- ldb3a (LIM domain binding 3a)
- lrp5 (low density lipoprotein receptor-related protein 5)
- lrrc39 (leucine rich repeat containing 39)
- ltbp3 (latent transforming growth factor beta binding protein 3)
- macf1a (microtubule actin crosslinking factor 1a)
- mcamb (melanoma cell adhesion molecule b)
- mef2ca (myocyte enhancer factor 2ca)
- mical2a (microtubule associated monooxygenase, calponin and LIM domain containing 2a)
- mmp15b (matrix metallopeptidase 15b)
- msna (moesin a)
- msrb3 (methionine sulfoxide reductase B3)
- mustn1b (musculoskeletal, embryonic nuclear protein 1b)
- myh10 (myosin, heavy chain 10, non-muscle)
- myo18ab (myosin XVIIIA b)
- myo1cb (myosin Ic, paralog b)
- myo1ea (myosin IEa)
- net1 (neuroepithelial cell transforming 1)
- nkx2-5 (NK2 homeobox 5)
- nkx2.7 (NK2 transcription factor related 7)
- notch1b (notch receptor 1b)
- notch3 (notch receptor 3)
- nppa (natriuretic peptide A)
- nppb (natriuretic peptide B)
- pard6gb (par-6 family cell polarity regulator gamma b)
- pdgfra (platelet-derived growth factor receptor, alpha polypeptide)
- piezo1 (piezo type mechanosensitive ion channel component 1 (Er blood group))
- plod1a (procollagen-lysine, 2-oxoglutarate 5-dioxygenase 1a)
- plxnb2a.1 (plexin b2a, tandem duplicate 1)
- popdc1 (popeye domain cAMP effector 1)
- popdc2 (popeye domain cAMP effector 2)
- ppp2r3a (protein phosphatase 2, regulatory subunit B'', alpha)
- prdm5 (PR domain containing 5)
- quob (quattro b)
- rnf207b (ring finger protein 207b)
- rock2a (rho-associated, coiled-coil containing protein kinase 2a)
- slit3 (slit homolog 3 (Drosophila))
- smad1 (SMAD family member 1)
- smo (smoothened, frizzled class receptor)
- smyd1b (SET and MYND domain containing 1b)
- tbx20 (T-box transcription factor 20)
- tbx5a (T-box transcription factor 5a)
- tgfb2 (transforming growth factor, beta 2)
- tgfb3 (transforming growth factor, beta 3)
- tie1 (tyrosine kinase with immunoglobulin-like and EGF-like domains 1)
- tnnt2a (troponin T type 2a (cardiac))
- tpm4a (tropomyosin 4a)
- trim63a (tripartite motif containing 63a)
- trpv4 (transient receptor potential cation channel, subfamily V, member 4)
- unc45b (unc-45 myosin chaperone B)
- vclb (vinculin b)
- vgll4b (vestigial-like family member 4b)
- wls (Wnt ligand secretion mediator)
- wnt5b (wingless-type MMTV integration site family, member 5b)
- wwtr1 (WW domain containing transcription regulator 1)
- yap1 (Yes1 associated transcriptional regulator)
- zbtb16a (zinc finger and BTB domain containing 16a)
- zeb1b (zinc finger E-box binding homeobox 1b)

Gene list: endocardial cushion morphogenesis (GO:0003203)
